Curated Gene Ontology annotations of one organism
Evidence codes: EXP inferred from experiment; IDA direct assay; IMP mutant phenotype; ISS sequence or structural similarity; TAS traceable author statement

cell-cell adhesion (biological process, GO:0098609)
- LECASAL (Mannose-specific lectin): involved in, IDA PMID:9037141

defense response to Gram-negative bacterium (biological process, GO:0050829)
- P84796 (Alliumin): involved in, IDA PMID:15629528

defense response to fungus (biological process, GO:0050832)
- P84796: involved in, IDA PMID:15629528

defense response to insect (biological process, GO:0002213)
- LECASAL: involved in, TAS PMID:9037141

defense response to virus (biological process, GO:0051607)
- LECASAL: involved in, IDA PMID:35398454

oxylipin biosynthetic process (biological process, GO:0031408)
- CYP74 (Divinyl ether synthase CYP74): involved in, IDA PMID:18326559; involved in, IDA PMID:7672118; involved in, IDA PMID:8690066

extracellular region (cellular component, GO:0005576)
- LECASAL: located in, ISS

D-mannose binding (molecular function, GO:0005537)
- LECASAL: enables, IMP PMID:9037141

alliin lyase activity (molecular function, GO:0047654)
- Q41233 (Alliin lyase 2): enables, IDA PMID:7979352
- Q01594 (Alliin lyase 1): enables, IDA PMID:12136147

chloride ion binding (molecular function, GO:0031404)
- Q41233: enables, ISS
- Q01594: enables, IDA PMID:12235163

colneleate synthase activity (molecular function, GO:0102895)
- CYP74: enables, EXP PMID:18326559

hydro-lyase activity (molecular function, GO:0016836)
- CYP74: enables, IDA PMID:18326559; enables, IDA PMID:9128734; enables, IDA PMID:8690066

protein binding (molecular function, GO:0005515)
- LECASAL: enables, IDA PMID:15028723

protein homodimerization activity (molecular function, GO:0042803)
- LECASAL: enables, IDA PMID:9037141
- Q01594: enables, IDA PMID:12136147; enables, IDA PMID:12235163; enables, IDA PMID:17174334

pyridoxal phosphate binding (molecular function, GO:0030170)
- Q41233: enables, ISS
- Q01594: enables, IDA PMID:12235163; enables, IDA PMID:17174334

Organism: Allium sativum
